Organism: Homo sapiens
Source: miEAA, NPInter precursor

microRNAs (1):
- hsa-mir-137

microRNA set: SLC39A5
